# positive regulation of retinal ganglion cell axon guidance

Organism: Homo sapiens
Source: miEAA, miRPathDB GO Biological process mature

microRNAs (3):
- hsa-miR-186-5p
- hsa-miR-206
- hsa-miR-1-3p
